# Glycogen Storage Disease Type 1A (GSD1A) or Von Gierke Disease

Organism: Homo sapiens
Source: SMPDB, Enrichment Map gene sets

Genes (22):
MPC1, PGAM2, SLC2A2, LDHA, GAPDH, HK2, SLC37A4, PCK1, FBP1, BPGM, TPI1, SLC25A11, MDH2, PANK1, PGM1, ALDOA, PC, PGAM1, ENO1, G6PC1, GALM, GPI

Identifier: SMP0000374
